Chaperonins
Homo sapiens, HGNC gene groups

Chaperonins are proteins that provide favourable conditions for the correct folding of other proteins, thus preventing aggregation. Newly made proteins usually must fold from a linear chain of amino acids into a three-dimensional form. Chaperonins belong to a large class of molecules that assist protein folding, called molecular chaperones. The energy to fold proteins is supplied by adenosine triphosphate (ATP).

Identifier: HGNC group 587
Parent terms: subgroup of Heat shock proteins
Child terms with annotated genes: Chaperonin containing TCP1 (CCT) (9)

Members (6):
BBS10, BBS12, CLPB, HSPD1, HSPE1, MKKS

Further genes annotated to more specific terms (9):
CCT2 CCT3 CCT4 CCT5 CCT6A CCT6B CCT7 CCT8 TCP1
